Organism: Mus musculus (genes given as human orthologs)
Source: Harmonizome dataset Allen Brain Atlas Adult Mouse Brain Tissue Gene Expression Profiles
Set type: tissue
Association: gene-tissue associations by differential expression of gene across tissues
Measurement: gene expression by in situ hybridization

High expression (570):
COBLL1, ZNF593, GINS3, CPE, TRPV6, NLRP6, PPP1R3B, MRPL37, ST3GAL1, BNIP1, RXRB, CDH20, SLC8A1, SNX5, SYNGR1, DPPA2, TCEAL5, BMAL2, STAG1, NUDCD3, MCM7, TLE4, OS9, SLC25A44, GMPR2,
RXFP1, LPCAT3, PRLHR, C1orf116, RNFT2, RYR2, ROGDI, UBE2Q1, FBF1, MZB1, IL1RAPL2, IRX6, PTCRA, TRIB2, EDAR, UNCX, MINDY2, ACOT1, ACTR1B, ADGRG2, ILF2, AFG3L2, CARS1, DENND4A, MAPK8,
THSD7B, DIO3, HOXB3, TMEM255B, FERD3L, CCDC148, AGBL4, MACROD2, LRRC56, MDFIC, L3MBTL3, SAMD7, MDGA2, IREB2, TAF9, ENOPH1, CNEP1R1, GAPDHS, ENY2, GPD2, YME1L1, SERPINI1, FETUB, PARM1, DYNLL1,
PODNL1, PPP4R3B, WFDC8, GPR61, ATP10A, XPOT, CDC25B, CD44, CTPS2, CPT1C, MACO1, ABCA8, CCN2, COA5, MRPL55, B3GNT4, RIPPLY2, CSF3R, ZDHHC21, GMIP, PCF11, ABCA6, RPH3AL, PDE4A, MRPL50,
CAMKMT, DDX25, RBFA, STK38, RITA1, ARL11, PGAM5, SOX21, DDX54, RIMBP2, POLA2, ANKRD12, BRD9, OXR1, UMOD, VMO1, CDH2, RAB28, RAI14, CREB3, BMP3, GXYLT2, ZNF560, FLJ22184, NUP62,
UBIAD1, RGS18, PXMP2, HP1BP3, CDRT4, DSC3, MUCL3, CASTOR2, KHDRBS3, PTPRN2, NUB1, GOSR1, GAL3ST3, A1CF, JPH4, NKAP, C6orf141, BRINP3, IFT22, CTSG, NFU1, ZC3H14, DPY30, ANGPT1, ALOX15,
KLF5, RAB19, FEM1A, ZBTB33, ZNF648, NDEL1, PGGT1B, SIKE1, CD68, TEX10, SLC17A5, NXPH3, SPTBN4, DPCD, OAF, TRPS1, ZNF366, BMP8A, ZKSCAN8, LHFPL1, MED24, WDSUB1, CHRD, SLX4, LMBRD1,
ORC6, TMEM138, NEURL1B, RBM26, ADORA1, PTGES3L, GARIN5A, NCALD, MAMSTR, TOPORS, RPSA, HCAR1, FSTL3, SNCB, TFPT, MOB1A, GMPPB, SLC10A7, DGLUCY, MTBP, EPHA3, OCRL, CKAP2, AFDN, CCDC182,
LACTB, TMEM256, CENPT, ASGR1, FBXL21P, FANCG, MEN1, NEIL3, GPKOW, ZNF236, USH1C, CPS1, GRP, ASH1L, PAIP1, MACC1, YKT6, LDAF1, AP3B2, USP10, KIFAP3, PINX1, SH3BP1, UTS2R, PTPRK,
AMBRA1, SUGCT, SIGLEC10, SKAP2, C5, TMA7, FGR, COMMD4, SLC25A21, METRNL, PTX3, CXCR4, URI1, ZNF395, CCN3, ANXA7, TRAPPC3L, POLR3C, HSH2D, RGS3, CNTD1, GPI, DLG1, MAPK14, EPHA5,
NOTUM, FYB2, PXDN, RETREG3, GEMIN8, PRKRIP1, SH3GL2, PLCH1, PCDHA7, LLGL2, ZNF446, FAM110D, G3BP2, BCL2L2, ARSB, KLK7, SYNJ1, MRPL57, DIS3L2, GNG12, SEC14L3, DBT, RIPOR2, SRPK1, ZFP64,
NAA20, IPMK, CADM1, TIPE3, GPR161, ACIN1, NECAB1, EXTL1, HSD17B6, CNTNAP4, GRM2, MAN2B1, DAB2IP, OSBPL10, ANAPC7, PGM2, RBM15B, SPG11, RNF185, PHF1, SLC25A16, JAZF1, SSBP2, SYN2, CEP55,
COL5A1, CCDC39, ACVR1B, FGF2, ACSS3, ALDOA, NFIX, HOXD1, VAMP4, MEI1, CBLN4, CRACR2A, SOBP, CMBL, ATP6AP1, TRPC4AP, CCKBR, LPAR3, NFYB, SLC30A7, NKAIN2, C8orf34, RSPO2, SLC39A1, SLC2A10,
LHX2, RBCK1, SLC52A2, DNM1L, CCDC169, ENTPD8, RPUSD1, EPB42, TNNT3, WARS2, FANCD2, CASP7, TMEM167B, IL31RA, ARL8B, HSD3B1, PSMA5, EFNA2, WDR1, PSD3, ARF1, MYO5A, KIF15, CLEC4F, MAP3K21,
PCK2, POLR1B, YBX3, CPLX3, OXGR1, NRP1, ABHD14B, SPRY1, CCDC54, CAMK1, UNC13B, BRD7, YJU2, SLC2A9, FDFT1, ZNF706, PAWR, SLITRK1, PLA2G15, ERAP1, TXNDC15, FKBP8, PRSS45P, FOXD3, PRPF38A,
SRP14, ZNF319, MIOS, ZC3H12B, TRMT9B, DDX19A, ABCA3, NEK8, FBXL6, HTR1A, PBX2, TMEM100, WDR33, ARHGEF18, CHRNA5, EIF2AK4, GNPDA1, ADAM17, TSLP, ATG10, ELK3, XDH, TCTN3, TNPO3, EXOSC6,
CPXCR1, TENM4, MAP3K12, MCM2, THRA, APH1A, SLC6A7, WDR13, CALHM4, MYCT1, SPMIP8, SEC22A, GPN1, SLC30A4, HIC1, CHMP1A, ROR1, PTH2R, CALN1, SRPX, FGF6, KRI1, TP53I11, LARP1, LMBRD2,
SERINC1, RCOR1, SLC4A10, RUBCN, TERF2, MEGF8, MRPL40, MARCHF6, NUCKS1, TMEM247, GXYLT1, VAMP2, SLC35F1, TMEM121B, AQR, GPR174, DUSP26, RAB5B, SLC1A2, ARTN, PACRG, GPR143, ATRIP, GPR21, SHTN1,
PODN, GARIN1B, NRAS, TMEM44, TMEM38A, PCSK5, VIPAS39, USP1, NOAZFP, SCN2A, URB1, SNX30, HHIPL2, IGSF21, SDK2, TGFBRAP1, STRBP, MSH4, THPO, KPNA3, MPV17, RBM39, LARS1, BLK, TRIM71,
TMEM50A, CDH11, SARS2, BMP5, RAB26, ONECUT2, NSG2, AMMECR1L, B3GAT1, LOC100130301, MTDH, IP6K1, TVP23B, CPSF6, XKR7, PURB, HS6ST3, SYTL1, RBM10, VPS50, LARP6, ACVR2A, B3GALT2, MOV10L1, RTF2,
CNNM3, LPAR4, ITGB3, NPR3, STARD6, MCU, TMC6, EXPH5, SCN11A, IPO11, PIBF1, ELF2, DSN1, UIMC1, ZCCHC3, LIMA1, PITX2, RARG, PACS1, MICU2, CBY3, LRRC57, ZNF277, UBXN2B, SH2D1B,
ECI1, SERTM1, NR3C1, LIM2, RCE1, DEPDC1B, RPL22, GALNT18, CITED2, SCNN1A, ADNP2, RAB4B, ARFGAP3, ASB5, PPP1R15B, MYOF, SPRR1A, CHCHD6, SINHCAF, TUB, PRR3, SLC17A4, SSTR3, LRRC8B, CHDH,
TRIM23, FNDC3A, TEX264, PABPC5, PABPN1L, SLTM, F7, RASAL1, EIF2B4, CD8A, ARF4, MRPS33, ADGRA2, GABRA5, ABTB1, TPK1, ZNHIT6, FOXN2, KNSTRN, CYTL1

Low expression (585):
KRT36, CHRNA3, CD14, PKN2, ITPKB, TXNDC8, SLC25A34, FAM209B, GOLPH3L, PAX2, SRD5A2, NOG, PPP2R2C, RRM2B, SLC30A10, MESD, PTX4, HGS, PADI2, OR2AG1, SHLD1, MUSK, ELOVL4, OR52B4, SREBF1,
UBE2O, RCC1, PLAAT1, PPM1N, PAPPA2, RASL11A, WDFY4, SLC5A9, MYCBPAP, ITGAV, TJP3, PPP1R3F, ZC3H11D, SPTSSA, OR4E2, SPATA20, PHEX, PPY, GPR183, UGT2A3, TM9SF4, PLD5, GSTCD, OR13G1, DAZAP2,
CLEC14A, CASQ2, MTUS2, OR6F1, PPP4R1, FABP4, CCDC177, HEPACAM2, HAUS1, PARP12, ZNF688, CAPN5, ZNF205, PRDX5, TCHP, OR7A17, KRTDAP, KLF15, DDX52, PSMG2, SNORC, LAMP2, CACNA1C, KLF7, FHIP2A,
INPP5B, ADHFE1, HACL1, SRPK3, MBD4, IL4I1, DCLRE1B, SUFU, ATP11C, MOSMO, FRS3, SCG2, MARCHF3, LONP2, MYH10, RUSF1, NRIP2, THNSL1, ZNF558, CDR2, TRNT1, JAK3, SCAPER, CPSF2, TTLL12,
PLCE1, EPAS1, KLRG2, SEC24C, PTTG1IP, SPAG7, CLEC10A, TMEM250, CCL11, C14orf119, FKBP9, CCDC47, PEX13, SLC16A8, RHOC, SLC15A5, LINGO4, EN1, MARCHF8, RIT1, TMCO1, ZSWIM5, DERL3, NFATC1, GTPBP10,
C6orf163, RAB13, COA8, KCNE3, SLC23A3, HOXC8, LRP2BP, GPR15, TKT, TSTD2, ITGAX, SLC38A10, CSDC2, PKNOX1, FAM221B, RNF216, TRIM26, NCOA4, GML, BEND3, MAEL, TRIP6, OR2B11, RIN2, CHORDC1,
TEDC1, PDCD2L, UPK3B, PENK, LRRC20, EFHC2, CTSW, TBX2, FTMT, S100A3, ZPBP, MYO18A, NLRP12, SLC2A1, OR6S1, UPK3BL1, CLEC4M, SLC35A3, CFAP161, GREB1, RPE65, ZNF726, CLDN12, FAM228A, EXOC3L2,
DCST1, GTF3A, DHRS13, NLRP9, TEDDM1, DNAAF3, ATRAID, UGT1A4, PARN, IER3IP1, ARL9, CTNNAL1, RSPO1, SNED1, FAM184A, H1-3, VMP1, CRYGD, DHRS7C, WDR36, PLIN3, ITK, ITIH5, LGALS3BP, PTPN13,
GIP, RAD50, STAG2, TNIP3, DNM3, GOLGB1, IGF2R, SALL4, FZD1, KYAT1, KIRREL2, TJP1, INPP5A, SLC7A6, KIAA2013, GNG7, LRRC3C, ISL2, RTL8C, OR10C1, ARHGAP36, CASR, EXOC6, CCNO, PLEKHG6,
MROH7, FCGR2A, ENKUR, RAB8A, SLC25A25, CPSF1, ZFHX3, SMG9, NSD2, NUP93, SHOX2, PCSK6, HADHA, CYP1B1, ADAMDEC1, TEX11, ANKDD1B, SAT1, MXRA8, SHLD2, EVA1A, GLP1R, SCRT2, KANK3, MRPL1,
TAS1R3, ANGPTL4, RIC8B, MEI4, UTS2, DNAJC5B, ERAS, LOC81691, ENDOG, IFNGR1, MTOR, SLC7A10, DYNLT2B, USP6NL, SURF4, FAM221A, RAG2, FASTKD3, SMU1, TMEM196, LIPF, ATP6V0E2, STEAP2, BPNT2, CHRNE,
ERG, TLK2, ITM2A, ZBTB12, IL22RA1, EPO, CHRNA9, IRGM, NHLRC2, OR10J5, EIF4G1, TMPRSS5, PAQR6, LIPH, TTPA, NEK6, PIAS2, PCOLCE2, NIPA2, VWA8, PRLR, OASL, DIAPH3, DNMT3B, MSANTD3,
CHD4, LPO, SLC6A2, PLP2, ITGAM, CEP164, GMNN, HERPUD1, NOP10, GUCD1, TMX3, TLN1, TRMU, TMEM47, TAFA5, MIER2, VWF, FAM3B, ZNF35, RAD51D, CITED1, MAVS, GRM6, UVSSA, MUM1,
PTPN14, CFAP126, KPNA7, CYB5D1, PAQR7, RAB37, ZNF516, ZBTB7B, ZP3, DECR1, DENND6A, TMEM209, KLHL32, NPHS1, ITGA9, ALDH9A1, PROCR, LOC100132146, JUND, RASSF9, UFC1, PELP1, CEBPG, CCDC42, ADAMTSL4,
NRG2, AKAP12, DNAH1, PIP4P2, ILF3, SIGLEC8, LPAR6, PRCC, OR52H1, CDHR4, DNAI2, ZFHX4, STRIP2, C1orf174, BANK1, ANKRD23, BICRA, TMEM212, NPEPL1, RAD9A, TIFA, PRPSAP2, PPP2R1A, TLL2, OR51T1,
PCBD1, ARHGAP6, PHACTR3, EYA3, SCRN2, PGLYRP2, FAM234B, USP27X, NFATC2, TMOD1, ZPR1, TNS2, RASSF8, PIK3R4, CHPF, INKA1, EMC8, PRPS1L1, OR13A1, MRPL19, TMF1, TRPM3, BBC3, SNAPC4, SCNM1,
KIF17, MAPKBP1, PXYLP1, CD248, TPPP2, LIPT2, BPGM, TAFA4, MYRF, CAVIN1, ZNF567, ACSL6, B3GNT8, H1-8, HCN3, IGFBP7, TCF7L1, C6orf118, AJUBA, ATP1A4, VPS9D1, EMC10, GNB3, MSI1, CER1,
ADGRF5, NOXRED1, ZSWIM9, GP2, TSN, DRAXIN, MED28, MMEL1, CCDC51, BCL2L1, DOCK11, UCK2, GALNT15, SLC1A7, TSPAN7, ASF1A, VCPKMT, SLC23A2, LDLR, PLBD2, FXYD4, PFKFB3, C11orf52, USP39, PBXIP1,
ZBTB5, OC90, SNRNP48, ZFAND2B, ADGB, SMARCC2, TDRD1, GPAT3, OR1B1, DLEC1, ERICH1, MRRF, TM7SF2, LRRC10B, UBE2V1, SOX15, LRCH4, PGCKA1, TSR2, H1-6, PBLD, CCNDBP1, ANGEL2, FITM1, TAS2R16,
PCDHGC3, TMEM67, MS4A7, MITF, ZNF687, SLC25A38, PDYN, GABRG1, CMPK2, KLF1, BBS5, SGO2, NPC2, PRSS57, CWC15, SSC5D, ART3, PDE12, KLK6, F11, HADHB, CHD7, MST1, AVPI1, PIGP,
TEX56P, AKNA, ACBD3, ZNF276, TMBIM1, C6orf120, CYP2S1, TAF15, ODAD1, PIP5KL1, RTL8B, ZSCAN12, DOCK8, FBXW10, MAB21L4, C16orf54, NHERF1, SCN10A, SBNO2, HOXB4, SORBS3, CFAP263, TBK1, SBK3, ZNF622,
ZNF507, DRC11, SLC15A3, OOSP2, SAMHD1, SFR1, ARRDC5, TREML2, PHACTR4, SKIDA1, FAM78B, TM2D2, DYNC1H1, METRN, DNASE1L3, MKNK1, RECQL5, NTAQ1, BMF, ITFG2, ERLIN1, WDFY3, PROM2, CLMP, TRAPPC11,
SERPINH1, TMEM190, GIPC2, NSUN7, NUP210L, MYF5, MPHOSPH10, MARCHF10, CHODL, EPPIN, S1PR2, FOXJ1, IQCJ, DHDDS, LMF1, ANO10, IFNB1, ALPK3, ERMP1, RANBP6, MAF1, STX2, LGI3, MXD3, CADM3,
TMEM39A, COX19, SH2D6, LBX1, DCX, NANOS1, COL11A2, PCGF2, CD109, COPG2

Gene list: Entorhinal area, medial part, dorsal zone, layer 6
